Organism: Homo sapiens
Source: miEAA, NPInter mature

microRNAs (2):
- hsa-miR-135b-5p
- hsa-miR-129-5p

microRNA set: NONHSAG052096
